Organism: Rattus norvegicus
Source: Rat Genome Database disease ontology annotations
Evidence codes: ISO sequence orthology

Genes annotated directly (1):
- Poglut1 (protein O-glucosyltransferase 1): ISO from OMIM; ISO from ClinVar PMID:24387993

Disease: Dowling-Degos Disease 4
Identifier: DOID:9003079
Synonyms: DDD4
Parent terms: is a Dowling-Degos disease
